GOBP_POSITIVE_REGULATION_OF_PEPTIDYL_TYROSINE_PHOSPHORYLATION
Homo sapiens, MSigDB 2026.2.Hs, GO biological process

positive regulation of peptidyl-tyrosine phosphorylation

Exact source: GO:0050731

Members (53):
- ABI1 (abl interactor 1)
- ANGPT1 (angiopoietin 1)
- ANGPT4 (angiopoietin 4)
- ARL2BP (ARF like GTPase 2 binding protein)
- BANK1 (B cell scaffold protein with ankyrin repeats 1)
- CASS4 (Cas scaffold protein family member 4)
- CD80 (CD80 molecule)
- CNTF (ciliary neurotrophic factor)
- CSF1R (colony stimulating factor 1 receptor)
- CSPG4 (chondroitin sulfate proteoglycan 4)
- CTF1 (cardiotrophin 1)
- DOK7 (docking protein 7)
- ERBB4 (erb-b2 receptor tyrosine kinase 4)
- FGF10 (fibroblast growth factor 10)
- FGF7 (fibroblast growth factor 7)
- FGFR3 (fibroblast growth factor receptor 3)
- FLT3 (fms related receptor tyrosine kinase 3)
- HES1 (hes family bHLH transcription factor 1)
- IFNG (interferon gamma)
- IFNL1 (interferon lambda 1)
- IL10 (interleukin 10)
- IL10RA (interleukin 10 receptor subunit alpha)
- IL10RB (interleukin 10 receptor subunit beta)
- IL11 (interleukin 11)
- IL12A (interleukin 12A)
- IL13 (interleukin 13)
- IL13RA1 (interleukin 13 receptor subunit alpha 1)
- IL15 (interleukin 15)
- IL18 (interleukin 18)
- IL20 (interleukin 20)
- IL21 (interleukin 21)
- IL2RG (interleukin 2 receptor subunit gamma)
- IL31RA (interleukin 31 receptor A)
- IL4 (interleukin 4)
- IL4R (interleukin 4 receptor)
- IL6 (interleukin 6)
- JAK2 (Janus kinase 2)
- KIT (KIT proto-oncogene, receptor tyrosine kinase)
- LACRT (lacritin)
- LIF (LIF interleukin 6 family cytokine)
- LILRA5 (leukocyte immunoglobulin like receptor A5)
- NEDD9 (neural precursor cell expressed, developmentally down-regulated 9)
- NRG1 (neuregulin 1)
- OSM (oncostatin M)
- PARP14 (poly(ADP-ribose) polymerase family member 14)
- PARP9 (poly(ADP-ribose) polymerase family member 9)
- PIBF1 (progesterone immunomodulatory binding factor 1)
- SRCIN1 (SRC kinase signaling inhibitor 1)
- TNFRSF18 (TNF receptor superfamily member 18)
- TNFSF18 (TNF superfamily member 18)
- TNK2 (tyrosine kinase non receptor 2)
- UNC119 (unc-119 lipid binding chaperone)
- VEGFB (vascular endothelial growth factor B)
